Vitreoretinal Degeneration
Homo sapiens, Enrichr library GeDiPNet 2023

Set type: genes associated with a disease
Resource: http://gedipnet.bicnirrh.res.in/

Genes (17):
CRB1 VCAN COL9A1 TSPAN12 LOXL3 ABCA4 CTNNB1 COL18A1 COL9A2 KCNJ13 COL11A1 LRRC32 COL9A3 NR2E3 CAPN5 COL2A1 LRP5
